Organism: Homo sapiens
Source: miEAA, NPInter mature

microRNAs (19):
- hsa-miR-15b-5p
- hsa-miR-16-1-3p
- hsa-miR-186-3p
- hsa-miR-195-3p
- hsa-miR-22-3p
- hsa-miR-296-3p
- hsa-miR-300
- hsa-miR-30d-3p
- hsa-miR-328-3p
- hsa-miR-3529-5p
- hsa-miR-379-3p
- hsa-miR-384
- hsa-miR-423-5p
- hsa-miR-424-5p
- hsa-miR-485-3p
- hsa-miR-497-3p
- hsa-miR-503-3p
- hsa-miR-665
- hsa-miR-6884-5p

microRNA set: SRSF9
